# enriched in NK cells (KIR cluster) (M61.1)

Organism: Homo sapiens
Source: Blood transcription modules (Li and others, 2014)

Genes (13):
KIR3DS1 KIR2DS4 KIR3DL1 KIR3DL3 KIR2DL2 KIR2DL5A KIR2DS3 KIR2DS2 KIR2DL3 KIR2DS1 KIR2DS5 KIR2DL4 KIR2DL1
